midbrain
Danio rerio, FishEnrichr library Anatomy GeneRIF Predicted zscore

Set type: genes predicted for the term from their co-expression with genes already linked to it

Genes (42):
- sim1a (SIM bHLH transcription factor 1a)
- cdx1b (caudal type homeobox 1 b)
- lef1 (lymphoid enhancer binding factor 1)
- lurap1 (leucine rich adaptor protein 1)
- atp6v1h (ATPase H+ transporting V1 subunit H)
- id4 (inhibitor of DNA binding 4)
- slit1a (slit homolog 1a (Drosophila))
- unc119a1 (unc-119 lipid binding chaperone a1)
- cdx1a (caudal type homeobox 1a)
- cnr1 (cannabinoid receptor 1)
- ndr2 (nodal-related 2)
- draxina (dorsal inhibitory axon guidance protein a)
- cyp19a1a (cytochrome P450 family 19 subfamily A member 1a)
- mul2 (mitochondrial E3 ubiquitin protein ligase 2)
- myripb (myosin VIIA and Rab interacting protein b)
- fgf5 (fibroblast growth factor 5)
- inaa (internexin neuronal intermediate filament protein, alpha a)
- fgf1a (fibroblast growth factor 1a)
- sox17 (SRY-box transcription factor 17)
- nxph1 (neurexophilin 1)
- spred2b (sprouty related EVH1 domain containing 2b)
- pcdh15a (protocadherin-related 15a)
- bsx (brain specific homeobox)
- scube1 (signal peptide, CUB domain, EGF-like 1)
- tcf7l2 (transcription factor 7 like 2)
- tgfb1a (transforming growth factor, beta 1a)
- emx3 (empty spiracles homeobox 3)
- gnb5b (G protein subunit beta 5b)
- galr2b (galanin receptor 2b)
- asic4a (acid sensing ion channel subunit family member 4a)
- rxfp1 (relaxin family peptide receptor 1)
- pth4 (parathyroid hormone 4)
- gdnfa (glial cell derived neurotrophic factor a)
- asic2 (acid sensing ion channel subunit 2)
- cyp21a2 (cytochrome P450 family 21 subfamily A member 2)
- nphs1 (NPHS1 adhesion molecule, nephrin)
- lmx1bb (LIM homeobox transcription factor 1, beta b)
- nr5a1a (nuclear receptor subfamily 5, group A, member 1a)
- fgfrl1b (fibroblast growth factor receptor like 1b)
- vgll4a (vestigial-like family member 4a)
- stmn4 (stathmin-like 4)
- hsp70.3 (heat shock cognate 70-kd protein, tandem duplicate 3)
